apolipoprotein A-I binding
Macaca mulatta, Gene Ontology annotations

Binding to apolipoprotein A-I.

Identifier: GO:0034186
Parent terms: is a apolipoprotein binding
Aspect: molecular function
Evidence codes: IEA electronic annotation

Genes annotated directly: enables, IEA (4):
- ABCA1 (ATP binding cassette subfamily A member 1)
- SCARB1 (scavenger receptor class B member 1)
- LCAT (lecithin-cholesterol acyltransferase)
- TREM2 (triggering receptor expressed on myeloid cells 2)
